Kinase: PAK4 (p21 (RAC1) activated kinase 4)
Species: Homo sapiens
Database: PTMsigDB
Category: kinase substrate sites from in vitro kinase-to-phosphosite screens

Substrates and sites (16):
- ACLY (ATP citrate lyase): S656
- ALDOC (aldolase, fructose-bisphosphate C): S45
- ARHGEF10 (Rho guanine nucleotide exchange factor 10): S1169
- CASKIN2 (CASK interacting protein 2): S324
- CNOT12 (CCR4-NOT transcription complex subunit 12): S422
- GTF3C1 (general transcription factor IIIC subunit 1): S1865
- KLC1 (kinesin light chain 1): S524
- LMO7 (LIM domain 7): S342
- MARK1 (microtubule affinity regulating kinase 1): S46
- MARK3 (microtubule affinity regulating kinase 3): S42
- MCM2 (minichromosome maintenance complex component 2): S229
- PAK4 (p21 (RAC1) activated kinase 4): S181; S195; S41
- PRDX3 (peroxiredoxin 3): S181
- SEPHS1 (selenophosphate synthetase 1): S6
- SQSTM1 (sequestosome 1): S24; S28
- SRPK1 (SRSF protein kinase 1): S35
